Organism: Rattus norvegicus
Source: Alliance of Genome Resources disease annotations
Evidence codes: IEA electronic annotation

Associated genes (3):
- Epor (erythropoietin receptor): implicated via orthology, IEA based on EPOR (Hsa)
- Jak2 (Janus kinase 2): implicated via orthology, IEA based on JAK2 (Hsa)
- Sh2b3 (SH2B adaptor protein 3): implicated via orthology, IEA based on SH2B3 (Hsa)

Disease: familial erythrocytosis 1
A primary polycythemia that has material basis in mutation in the gene encoding the erythropoietin receptor. It is characterized by increased serum red blood cell mass and hemoglobin concentration, hypersensitivity of erythroid progenitors to EPO, and low serum levels of EPO.
Identifier: DOID:0060652
Synonyms: autosomal dominant benign erythrocytosis; benign familial polycythemia; congenital erythrocytosis; ECYT1; hereditary erythrocytosis; PFCP
Parent terms: is a autosomal dominant disease; is a primary polycythemia
